Gene list: cellular response to sterol depletion
Species: Homo sapiens
Database: Harmonizome dataset GO Biological Process Annotations 2023
Description: Any process that results in a change in state or activity of a cell (in terms of movement, secretion, enzyme production, gene expression, etc.) as a result of a stimulus indicating deprivation of sterols. Sterols are a group of steroids characterized by the presence of one or more hydroxyl groups and a hydrocarbon side-chain in the molecule. (Gene Ontology, GO_0071501)
Link: http://amigo.geneontology.org/amigo/term/GO_0071501
Set type: biological process
Association: gene-biological process associations from curated gene annotations
Measurement: association by literature curation

Genes (9):
- SREBF2 (sterol regulatory element binding transcription factor 2)
- SH2D2A (SH2 domain containing 2A)
- NPC1L1 (NPC1 like intracellular cholesterol transporter 1)
- SREBF1 (sterol regulatory element binding transcription factor 1)
- ARHGEF10L (Rho guanine nucleotide exchange factor 10 like)
- ERLIN2 (ER lipid raft associated 2)
- INSIG2 (insulin induced gene 2)
- INSIG1 (insulin induced gene 1)
- ERLIN1 (ER lipid raft associated 1)
